# NONMMUG020676

Organism: Mus musculus
Source: miEAA, NPInter mature

microRNAs (76):
- mmu-miR-103-3p
- mmu-miR-107-3p
- mmu-miR-10a-5p
- mmu-miR-10b-5p
- mmu-miR-1193-3p
- mmu-miR-1197-3p
- mmu-miR-1298-5p
- mmu-miR-130b-3p
- mmu-miR-133b-3p
- mmu-miR-133c
- mmu-miR-136-5p
- mmu-miR-138-5p
- mmu-miR-154-5p
- mmu-miR-183-5p
- mmu-miR-18a-5p
- mmu-miR-18b-5p
- mmu-miR-192-5p
- mmu-miR-1962
- mmu-miR-199a-5p
- mmu-miR-199b-5p
- mmu-miR-215-5p
- mmu-miR-218-5p
- mmu-miR-24-3p
- mmu-miR-294-3p
- mmu-miR-296-5p
- mmu-miR-299a-5p
- mmu-miR-301a-3p
- mmu-miR-301b-3p
- mmu-miR-302c-3p
- mmu-miR-30b-5p
- mmu-miR-320-3p
- mmu-miR-323-3p
- mmu-miR-326-3p
- mmu-miR-33-5p
- mmu-miR-330-5p
- mmu-miR-342-3p
- mmu-miR-346-5p
- mmu-miR-34b-5p
- mmu-miR-34c-5p
- mmu-miR-351-5p
- mmu-miR-370-3p
- mmu-miR-376b-3p
- mmu-miR-378a-3p
- mmu-miR-379-5p
- mmu-miR-382-5p
- mmu-miR-409-3p
- mmu-miR-423-3p
- mmu-miR-431-5p
- mmu-miR-449a-5p
- mmu-miR-449b
- mmu-miR-449c-5p
- mmu-miR-450a-5p
- mmu-miR-485-5p
- mmu-miR-491-5p
- mmu-miR-493-3p
- mmu-miR-5124b
- mmu-miR-544-5p
- mmu-miR-6341
- mmu-miR-6361
- mmu-miR-6367
- mmu-miR-6369
- mmu-miR-6382
- mmu-miR-6389
- mmu-miR-6394
- mmu-miR-6410
- mmu-miR-6413
- mmu-miR-670-3p
- mmu-miR-6901-5p
- mmu-miR-6921-5p
- mmu-miR-7002-3p
- mmu-miR-7003-5p
- mmu-miR-721
- mmu-miR-7239-3p
- mmu-miR-744-5p
- mmu-miR-874-3p
- mmu-miR-877-5p
